GO term: nitrate metabolic process
Species: Homo sapiens
Database: Gene Ontology annotations
Description: The chemical reactions and pathways involving nitrates, inorganic or organic salts and esters of nitric acid.
Identifier: GO:0042126
Synonyms: nitrate metabolism
Parent terms: is a oxoacid metabolic process; is a reactive nitrogen species metabolic process
Child terms with annotated genes: nitrate catabolic process (1)
Aspect: biological process
Evidence codes: IBA biological aspect of ancestor; IDA direct assay

Genes annotated directly (2):
- MTARC1 (mitochondrial amidoxime reducing component 1): involved in, IDA PMID:20861021; IBA
- MTARC2 (mitochondrial amidoxime reducing component 2): involved in, IDA PMID:20861021; IBA

Further genes annotated to more specific terms (1):
POR
